PKN2 (Homo sapiens): relations recorded in MSigDB transcription factor motif sets

PKN2 has its expression controlled by E2F1; FOXF2; FOXO3; FOXO4; IRF7; LEF1; SP1; STAT1; STAT2; TCF3; TFDP1; ZBTB14.